# Plasma cell, Undefined, Myeloma

Organism: Homo sapiens
Source: CellMarker 2.0
Tissue: Undefined
Condition: Myeloma

Marker genes (1):
- SLAMF7 (SLAM family member 7): experiment (PMID 33144181)

Cell Ontology: CL:0000786
Papers: Meta-analysis of global and high throughput public gene array data for robust vascular gene expression discovery in chronic rhinosinusitis: Implications in controlled release. Journal of controlled release : official journal of the Controlled Release 2020 (PMID 33144181)
